Organism: Homo sapiens
Source: GTRD 20.06 (part 1 of 2)
Method: at least one ChIP-seq meta-cluster of the factor in the promoter, -1000 to +100 bp from the transcription start site

Bound genes (4347):
DHRS3 LRRC37A3 CXXC4 ENSG00000260498 PDXDC1 ALDH7A1 ENTPD1 NDUFAF5 C5AR1 CHILL1 HSF2BP ETHE1 ENSG00000267191 ENSG00000278922 ING1 AC073508.3 LBX1 ZNF302 EIF2B4 NUDT19 AP2A1 C9orf43 NR2C1 NKAPD1 ARNT
LUC7L2 NPAS3 TLE2 PLAC8 AJUBA PKDCC TXLNB GCDH FAM13A CEP250 ENSG00000255508 CD101-AS1 DUSP12 KCTD10 SGMS1 ENSG00000274798 FBXL12 HIVEP3 FEM1C LINC00339 MIR4710 IGBP1 DYNLT2 FAM43A SRRM3
ZNF485 ENSG00000246250 SIM2 EID2B C5orf52 MTMR14 PTPN9 PTBP1 INTS14 UPRT POLR3B GTSE1-DT ENSG00000266989 MARK4 ENSG00000181222 PMVK AC239799.1 ERC1 TRPC4AP CDC25C RIBC1 NBPF1 WDR83OS NKAPP1 ENSG00000233396
SSBP2 CLTA RNU11 CLN3 ANAPC5 GALNT10 AVPR1B-DT CAP1P2 TAF13 ENSG00000250629 POLR3C RNU6-554P PPIEL LTBP1 ESF1 NFKBIB EOGT BICD1 RPS16 GABARAP ZNF223 HMGA2 ENSG00000273345 ENSG00000260007 ENSG00000223745
SETD4 USP48 ZNF780B ADPRHL1 TPR ENSG00000263809 ENSG00000269921 ZNF44 PUS10 SACM1L ZNF232-AS1 BBS5 ENSG00000260927 AC062020.1 DPYSL2 NOP53 PROZ CENPE CMTR1 MRPS31 FANK1 AC233992.3 CEMIP CCNG2 ELP2
ZHX3 LONP2 ZCCHC9 FXN WEE2-AS1 RRP1B UBE2Q1 HROB ZSCAN9 RPL19 SNX11 HMGXB3 GLUL ENSG00000256825 FANCL MNAT1 ENSG00000223799 GUSBP11 SRP68 XYLB EFNA3 CDK5RAP2 CYP4V2 ENSG00000267140 SKIDA1
POFUT3 INTS7 NDUFS7 RERE TIGD1 NDUFAB1 MEF2A NSL1 ACOX3 MCRIP2 BRIP1 FUNDC1 PPIP5K2 THOC2 HSD17B11 CACNB1 NBN FBXW8 CPE ENSG00000258311 ZNF562 LINC02893 CEP131 NOTCH1 LNPEP
FNTA OGDH MED18 ENSG00000280987 NORAD YIF1A GMNN TMTC2 GRB2 ZNF221 CCNYL7 PDAP1 TMEM121B CIAO3 STXBP5L ENSG00000273432 ETFA MTHFS GOLGA3 AC073896.4 DRG1 GTF2B ZNF8-ERVK3-1 TBX6 ENSG00000213160
LINC01132 AASDH AL353801.3 P3H3 ENSG00000254699 FLRT3 ZZEF1 ENSG00000244513 NCOR1 ZNF622 ENSG00000226419 MPLKIP ANTXR1 ATP6V0CP3 SMG6 RNF123 GET4 CDK4 RMND1 SREK1IP1 KMT2E ADGRV1 PES1 PRPF18 C3orf38
BHLHE40 G3BP2 ULBP1 MYO9A TNFRSF10B TATDN3 WDFY2 MRPL39 CACNB2 THAP8 YIPF2 LMF2 UBE2B COQ10A OXA1L PACS2 MIR4638 SLC39A2 RPS24 CCAR2 ENSG00000279901 PDP2 NDUFB3 APH1A CLN6
ARIH2 METAP1 COQ8B FANCM TMEM106C MARCHF8 ZNF429 PCNX4 KLHL18 POLH ZNF721 TIMELESS NOX5 NUDT16-DT SPEF2 TBC1D22A ARHGAP24 RBSN TLE3 DYNLT1 FBN3 HIRA RANBP2 DHX58 ENSG00000105793
C5orf34 ENSG00000233547 SEC14L2 FILIP1 URB2 NCAPG FLJ38576 LRRC61 RALGAPA1 ENSG00000185168 BCL2L1 ENSG00000228274 LIG4 PUM3 CCNG1 PPP3CB NFRKB MNX1 CDKL3 ZNF570 MSL1 SNORA16A OLIG2 ENSG00000188002 AC124067.4
SSNA1 CEBPA DOCK4 EMSY DMTF1 AL049597.2 GSTCD CNOT2 JPX BEND3 HTR5A FBXL19-AS1 ENSG00000250264 WDR18 NFE2L1-DT EED PPM1F ZNF768 RBPJ RRAGA ETFBKMT EMX2 NAV2 NCBP2AS2 ABCB9
KICS2 LINC01278 MIR99AHG TM2D1 MED26 SIRT2 HEMK2 AL592295.4 AF129408.1 TSLIG3B NUP188 SLC30A6-DT DSTYK KBTBD6-DT ZBTB45 LINC02458 HCG9 SSR4 AL157904.1 ENSG00000257953 ZNF184 ANXA4 TPRKB TRAM1 KLHL32
EME1 AC114956.3 ENSG00000176222 MDM2 MFF-DT DCTN4 CHD8 STOML2 TIMM23B AC006026.3 CENPU DTD1 SYT7 DBR1 TMEM69 SULT2B1 WDR70 SNHG11 FOSL2 ENSG00000232118 ENSG00000223653 NIFK-AS1 NRDC PRKAR1A CNBD2
LBX1-AS1 PDE1B ENSG00000224157 CCDC192 FERRY3 SPAG17 CPSF2 MICU3 SLX9 AL356488.2 TMEM161B ENSG00000215878 SNHG21 GAPDH OSMR ARMH3 LMAN2 KDM1B ENSG00000261348 PPP6C CWC27 ENSG00000281348 ENSG00000256164 WDR55 ARAP1
EEF1A1 SIL1 DNAJC2 ENSG00000279840 ENSG00000255145 GLI1 IQUB OGFR PDCD6 TXNDC15 ITGA5 ENSG00000283525 CCDC12 MRPS21 EXOC7 ASXL3 RTL5 AC016773.1 NUFIP2 DLAT PCLAF AD000671.3 SNORD42B UFC1 HBP1
VRK2 VTRNA1-2 ENSG00000251131 VPS13B PTRH1 B3GNT8 CBLL1 DUS3L ZNF410 SMARCAD1 ZRSR2 PNPLA6 GFRA3 FAM3C SPAG5 RPA3 RHBDD3 ENSG00000279140 PAXIP1 UBE2F-SCLY TOE1 TMEM68 LRRC28 PPIC TCP11L2
GDF15 TIMM50 ITGB1 MAP2K5 NME1 INTS5 FHIP1A CCDC7 UBR4 KIF9 ECE1 MYEF2 AL512625.2 SUOX AC242426.2 KCNIP3 VAT1L PIGO CCT7 STRN3 ECI1 LAS1L UBE2O AP2B1 MIGA1
IFT25 LINC00680 Z99774.1 NEMF DDX18 CHCHD2 CDC14A INTS12 ITPA MED4 FAM3A CDK1 TMEM198B ATN1 STX8 RNU5D-1 PDSS2 LINC00467 ENSG00000267360 NFE2L1 LRRC41 ENSG00000272933 PARK7 ENSG00000239969 CHCHD3
RPEL1 MED14 ATP6V1D GIN1 ENSG00000274605 STRC LEMD2 CDH3-AS1 ENSG00000240875 LINC01778 TTC33 MIR575 PDE4B ENSG00000181135 LAPTM4A SUSD1 RPL17 EGLN2 MKRN3 ZBTB21 TBC1D28 ARHGEF25 ZNF207 CDIP1 VRK3
KIF2A TRIP6 UBL7 DSCC1 CHEK2 ACAP3 OCEL1 AC084082.1 CSTF1 THUMPD1 PURG PRAME-AS MPHOSPH10 RNF220 ENSG00000259522 TSPAN31 NAA16 ENSG00000213904 FOXD1 RAD9A PSME3 STX5-DT NLE1 RAD54L ILF3-DT
GFM2 ACTR6 ZNF596 GPBP1 C12orf43 TACO1 EIF2D THOC1 CASC2 AL031432.3 IREB2 IDH3G ABCA15P TMED1 GLIPR2 AC139149.1 TM9SF2 TIPE1 RERG CT62 NBEA WRAP53 AL359878.1 CAPZA1 DNAH2
POGK CSNK1D CZIB ZNF623 RPS4XP11 ENSG00000279401 ZNF580 FRMD4B ZNF408 HNRNPU HAX1 ZCCHC7 VIM-AS1 SLC35D1 RNF7 ZNF268 GJA1 DAAM2 TRIM4 ZNF518A ZNF205 ENSG00000261459 TBL1X NEK7 JAK2
ENSG00000261717 RNU4-1 CAPN2 WARS1 USE1 GTF2IP12 B3GNT5 PPIL3 CHN1 AP001178.1 SCAND3 MRPL27 AKAP7 TAF8 MED29 ENSG00000255568 FBXL17 OTUD7B AC113398.2 ENSG00000275406 ALKBH6 ZNF791 MDC1 ALOX12B COPS4
C10orf143 ENSG00000277602 TOM1L2 INSIG2 SLC12A1 GALK2 ATF6 SNX14 NCAPH2 B4GAT1 KIF1B NSA2 WDR4 PTPRM LRP12 UBC KCNK5 POLR1G ATF7IP KIAA0319 ENSG00000272931 PSMG3-AS1 PSMG3 ATP5MF KIF1C
ENSG00000279422 PRH1 THAP7 ENSG00000238287 TPH2 CRYGEP GLCE ENSG00000234494 LIN28B-AS1 ECSIT SVIL GPBP1L1 SMIM2-AS1 MRPS23 PTGFRN ENSG00000257489 RAB3C DTNA ENSG00000271343 NLRP1 TMEM209 TOR1AIP1 MYCBP2 HMCN1 SAAL1
AC023347.1 HIF1AN RPL37AP6 SPEN MIR9-1HG COP1 SASS6 PLD4 RIF1 ENSG00000269590 SLC25A48 GPRIN1 TRIM37 AIRIM INO80B AFF4-DT USP22 MXRA7 ENSG00000279040 ZBED6 RGS14 PCCA RPSAP42 GLOD4 SDR39U1
PSMD11 CCNQ BLOC1S6 ARHGAP1 ATP1A3 MLKL ASB16-AS1 PRRT3-AS1 C12orf76 ADAMTS7P4 NFAT5 RNASEK HNRNPUL1 SUDS3 TFE3 PARL FAM222B PRKCQ PKIG SLC25A21 SNHG3 HIPK1-AS1 LTN1 RACGAP1 HOXD8
LTA4H SLC26A6 CYB5R4 TM2D3 CCNJL BRF2 CACNG8 AC008406.3 RPL27 CENPF RPSAP1 HAUS5-DT ENSG00000233806 DARS2 POLR2M RAD18 POLM DGKA GAS5 TOMM20 FAM20B SNUPN SLC60A2 ENSG00000259060 MRO
ENSG00000267699 NFX1 ZNF433-AS1 ARK2N ENSG00000259132 RPL17-C18orf32 CAPS2 BRIX1 SRSF1 CTXN2 SNHG4 STC1 ASRGL1 TMEM59 AL138831.2 AL672277.1 IFT20 GTF3C5 FAM66B THAP10 ATP5PF CAMLG CLTC PRMT3 TERF1
ENSG00000273596 CRBN ZFYVE1 DPYSL3 ANAPC16 IDH3A C15orf40 ZNF337 MIR638 PCBP2 COMMD2 PRH1-PRR4 MRPS10 AC087521.3 COG4 TOMM40L HIKESHI LOX DCLK2 LMBRD2 NDUFB2 POLDIP3 CCN1 HEBP2 CEP120
MAP3K7 SPECC1-DT AC007250.1 TMEM161B-DT FLT3LG ENSG00000281039 PSD3 LMF1 TRIP4 MIR4519 SH3BGRL3 UBA52 GAPDHP22 RO60 AL008721.2 AC118755.1 AL023806.1 OXCT1 RNF130 NOC4L HSPA9 SRRM1 PRKAB2 PGAP1 STX6
ENSG00000278013 LINC00240 BPTF AL139035.1 LINC02387 FN3KRP CEBPZ AL358790.1 LGI4 SCAMP2 CUL5 SCIRT UTP11 DNAI1 USP40 UMAD1 TTC23L LOC100128993 TSHZ2 GATC ZNF461 ENSG00000249112 DR1 CCBE1 ENSG00000272273
OGG1 DET1 AC002310.2 PTCD1 ENSG00000204060 WBP4 DESI2 ZNF433 MIER1 AP1G1 SMARCC2 TUBGCP5 MBL1P MAPK9 RAB7A AC121761.2 ATP5MC3 NOXA1 BRD2 ENSG00000275198 MRPL35 KRT13 MIR615 EML2 ERCC5
CITED1 ENSG00000250519 HECTD2 RGS5 KCTD15 ASF1B TRAJ7 CAMK2N1 ZNF540 ENSG00000269584 RPL29 ENSG00000228624 ENSG00000230530 IGFBP5 COQ8A XPO6 NDST2 UBE2I PINX1 MRPL51 RAPGEF4 FAM218A TAGAP-AS1 ENSG00000267340 CHEK1
ZDHHC14 ZMIZ1 ELOVL1 ENSG00000225760 GNPAT POFUT1 ZNF417 UBE2H PCDH9 RNU6-1276P ARID1A NEDD4L ENSG00000278773 ENSG00000270876 EXD3 PAWRP1 TRIM2 RNA5SP18 MAX ENSG00000270604 UBE2V2 KAT5 STX16-NPEPL1 THTPA RBL1
BECN1 TRAM2-AS1 TERF2 LINC02831 VPS37B NEK8 ABRAXAS1 RCAN2 MET NDUFS4 FHIP2B OSBPL9 CBX6 SUGCT CAVIN1 RAI14 MRPL46 NICN1 ARHGAP32 INCA1 PSMD8 AP000936.1 MRPL54 NOL12 RNF187
ZFP82 ENSG00000158169 DAB2 CASP8 EMC1-AS1 SLC39A11 CABYR LEF1 ZNF569 TMEM70 YIPF3 ERCC6L2-AS1 MYORG GEMIN6 SPECC1 BRD4 DIS3L2 SNORD27 EXOSC6 ENSG00000230021 ZNF217 KBTBD7 ENSG00000256966 METTL4 ZNF391
AMOTL1 MFN2 EBLN3P HCG15 DNAJC3-DT POLR2C POLR2J3-UPK3BL2 RBBP9 ZNF350 MRPL1 OAT ENSG00000255992 FUBP1 IRX6 AC009961.1 PRDM6 HMGB1 INO80C SIK3 BATF3 MAST4 SIRAL2 THADA KDELR1 TSEN54
MRPL13 RTEL1 PEX11A LOC100996660 SKA1 TARS2 NIF3L1 FAM124A LRRC40 SLC33A1 TBC1D16 DNAJC25-GNG10 PKNOX1 USP37 SEMA3E PRPF40A ZNF688 POFUT2 NUDT5 NUP155 RTL8B PITX2 CARD10 UCHL5 ATP5MJ
SSTR5-AS1 FAM117A OSBPL8 ENSG00000196295 ATIC RFX1 TRAF3IP2-AS1 ADIPOR1 IPO8 RETSAT ENSG00000248925 EXO5 NDUFA12 MDN1 TMEM128 NUDT18 MRPL33 BRAP CHFR AC009509.2 TRIM45 AKAP9 COIL ENSG00000203441 VWA8
PIP4K2B LTBP4 DHRS13 ENSG00000223734 ASF1A BMS1P4-AGAP5 GRIN1 C2CD2L ENSG00000196605 CCDC88B CREB3L2 KLF15 FAM174C CMPK1 SNCAIP-AS3 CLK3 MRPL21 SCAMP1 SUPT20H GFRA2 PDXK TRAPPC4 ANXA5 ENSG00000267750 DEDD
SND1 TLCD1 OXA1L-DT GLIPR1L2 MRPL45 SLC4A2 TSC22D3 IRGQ SYVN1 ENSG00000244619 PRSS23 RPL37 WDR43 MIATNB AP000894.4 TLX1 TRGV7 S100A11 ASB8 CABLES2 HAGH MAGOHB VIRMA ENSG00000278428 ABCA2
DCPH1 CDC123 FUNDC2 BDKRB2 AC011815.1 SRPRA PPRC1 ZNF790 TCF7 ENSG00000261071 OASL TSEN15 HOXC5 MIS12 PAXBP1 ENSG00000261582 NUMBL ACTR3 PSIP1 DNAJB4 RNU6-171P CYP2E1 AL663074.1 SRBD1 MVK
DDX39B RANBP9 IRF8 LINC00523 PACC1 COPZ1 AHI1 TBPL1 MRPL58 KATNIP AC116025.2 VSIG10 NUP153 STRADA UBOX5 ENSG00000188185 LINC00933 HLA-DMA MTF2 ENSG00000270316 SRRT RIMOC1 MESD MIR5188 EIF3K
TRIO MED23 ACTG1 ENSG00000281311 LTBP3 ZNF529-AS1 LRWD1 ENSG00000213204 RAB24 E2F6 NDST4 TMCC3 SNHG5 SOCS2 CCDC92B ZYG11B GOLPH3L ORC5 AC008738.1 EXOSC3 CETN3 U2SURP PLEKHG4 ZNF850-DT GDNF
MFN1 PTER RPS19BP1 VAPA SNHG1 DCAF16 NR2C2 MOB3A AARS2 ABI2 VEGFA SRP54 VSTM2L PIH1D2 RPLP0 NUP54 VPS33A XKR9 NKX2-1 IL10RB ENSG00000256028 BUD13 RNF14 C1GALT1C1L MORF4L2
ZNF331 EIF5B RASSF4 PARG FADS1 AARSD1 CFAP68 FNDC3B ITPR1 CFAP210 TRMT13 DYRK1B ZNF507 LINC01586 ZNF8 EIF1AD SCAMP3 ZNF808 MED13 FAM168A DNAJC24 ENSG00000236677 EIF3M ENSG00000272752 ELOVL5
ITGB1BP1 COQ3 RNF145 TDH TWSG1-DT FRA10AC1 KIAA2013 TRIM41 AC243585.2 ZNF213-AS1 ENSG00000246560 PAFAH2 ENSG00000174840 MIR4674 MAP2K2 LOXL1 QKI CDK5RAP1 NUSAP1 WDR83 ODAD3 ENSG00000271040 PIDD1 IGF1R SECISBP2L
ANXA2R FTCD MRPS15 POP4 CUTC KDSR NCOA3 AL121906.1 TRUB1 HOXB5 LOC100420320 PPM1H SLC22A11 FOXQ1 TBL3 ENSG00000120709 FRG1-DT MRPL34 WDR90 APC QRSL1 ZNF606-AS1 ENSG00000262660 XKR6 PAXBP1-AS1
ODAD2 SCAP PCAT19 DPH1 LACTB2-AS1 ZNF511 THAP9-AS1 NCAM1-AS2 AC006213.2 MTND5P11 KDM5C SLC2A1-DT PRSS27 SPINT2 EFNB3 DDIT4 PDK2 UBE2D3 HLA-DQA1 ENSG00000272916 ELP5 ZNF629 PRKCSH C14orf119 ENSG00000251537
COL6A1 TTC24 C6orf118 SMAD1 MOK POLR1F SLC39A13 SLC31A2 ENSG00000260173 FAF1 RMDN3 CAPNS1 ZNF655 TMED2 ENSG00000249069 NCBP2L AC004908.2 ANKRD46 EZH2 SPNS1 JAKMIP2 BUB3 CCDC59 PIERCE1 OSBPL7
COA1 NDUFB7 DCP1B DONSON PXN TSR1 KCTD18 FAF2 GPR137 USP44 ENSG00000272647 RINT1 ENSG00000229046 CSK ZNF775 ZNF84 KRT19P2 ENSG00000265342 ZNF460 METTL26 KDM5A MKRN2 AL357140.2 INO80B-WBP1 DIAPH1
ENDOG FCHSD2 AL358933.1 PHIP ENSG00000225975 EEF1AKMT2 KIAA0513 RPL38 CASC3 BANF1 RPS4XP14 DCUN1D2 R3HDM2-DT NEU3 SLC35E4 ARHGEF7 SHARPIN RPF1 ZNF593 LOC100507250 USP25 TTF2 TAMM41 PML IFT38
SORBS1 MEX3A GUSBP2 SQSTM1 MTIF2 COPS5 TFPT ENSG00000260219 ELOA-AS1 CCT8 MAST2 ENSG00000260170 COL24A1 MIA3 RAD51AP1 DCP1A DPY19L4 ZNF879 PAK1 MT-TA ZNF674-AS1 UBE2J1 HPF1 GANC ENSG00000264538
CEBPG ALG1 FBXO28 DCBLD2 ENSG00000273189 TMX1 ZMYM1 HERC3 LOC101929718 SMARCD2 SNORD104 FGFR1 REV3L SDHAF3 RNU6-1 ZNF582 MRPS33 AC068205.2 BMI1 ENSG00000111850 LOC124904522 CSRNP2 MIR759 GABPB2 AC110769.2
RASAL2 DRG2 GNE RPS17 SLC2A4 ENSG00000227540 PYCR2 NEURL2 TPD52L1 MXD1 DHX16 PHF3 SMURF2 USP18 ENSG00000270177 ZNF793-AS1 ENSG00000214369 RAB11A U2SURP-AS1 SH3GL1 AC006504.7 KMT2D THSD4 RFFL RNA5SP21
SPACA5 ZBTB40 MTRFR PSMB7 MEA1 SURF6 ELP3 CDC16 EEA1 RNY3 CCT6B FZD1 LSM5 ARPC3 MT-TN HPD TFCP2 OIP5 VLDLR-AS1 LINC02901 AC145285.3 TMEM222 EOLA1-DT ENSG00000272645 ANO6
ENSG00000263963 TRMT10A FAM32A TLK2 ZNF529 ABHD13 BLOC1S1 ELOVL2 FXYD5 AP3B1 NUTM1 NDUFV1-DT IQSEC1 ZNF790-AS1 ZNF280D SLC25A16 GNB2 PIGL SOS1 AC123912.1 NLRX1 DPH5-DT RRBP1 ENSG00000262879 FMO5
RCAN1 RHPN2 ENSG00000280440 P4HA1 ZKSCAN4 HPS1 TMEM260 ENSG00000196826 SMARCE1 JRK APOL2 AC068418.1 SHOC2 RAD52 DUSP14 LZIC CSTPP1 POLA1 KAZN CCDC57 LRIG3 CDADC1 PLS1 METTL3 BRI3BP
WASL ZSCAN12 RMP24P1 VTA1 ERAP1 NAE1 ZNF585B SSTR5 AMACR NOP10 SH3RF2 BCL2L2 GLUD1 ENSG00000267022 TIMM29 ZNF641 ENSG00000236056 SEC13 DNAJC1 LOC101928782 AHCY SCP2 MRPS16 ENSG00000263884 CXorf58
KLHL20 EPB41L4B LINC00466 MIR3928 INO80 LIX1 YAP1-DT TCTN1 VPS33B SIN3A ZNF501 DERL2 EMSY-DT DNAJC18 KRT18 KPNA5 ENSG00000255254 ENSG00000223508 PPM1D GNAL STARD13 TUBB4A ANKRD40 TOMM40 ST7L
CCDC3 ZNF175 UBB ENSG00000240790 PSMG1 SLC25A6 ENSG00000225969 CPSF3 KRR1 IDH1 HAUS5 COPS3 NOP2 PRECSIT IFT46 ENSG00000254860 C15orf61 CPEB4 MYO5C CNOT4 ZNF276 EXOC2 RPUSD2 ZSCAN30 BZW2
DPH5 KPNB1 ARVCF VPS25 COMMD3 DDX54 RPL11 DDX46 RUNDC3A TMEM134 PPP1CC ARID1B PHF7 GFI1B COX7A2 ALKBH3 SNIP1 MAP3K3 CDH23 CDCA3 ANXA11 ZFPL1 ELAC1 WDR24 PSMD3
BCL2L2-PABPN1 DCAF11 IBTK MRPL42 BORCS7 BLOC1S2 DDX1 ZNF821 EXTL3 ARHGEF12 NOP16 NECAB3 STX11 TMEM126A GRPEL2 MKRN1 R3HCC1 TRMT1 SPATA33 EEF2K CPSF1 ASH2L STING1 AKAP3 THAP5
RPPH1 DNAH3 KIF2C ZNF286B TSNAX AP4B1 ENSG00000275645 CITED2 SAYSD1 ARID3B ADRA1A RPS13 CABIN1 SCO2 KDM8 ATF3 ENSG00000250115 PIPOX MIR5087 LINC02609 CREM TGFBR3 SZRD1 DDX41 PLD3
SF3B6 PPP6R1 ZFAND6 GPAM PSCA TMEM255A ENSG00000244036 TMEM242 AGPAT3 SEMA6A TVP23B NEURL1 COQ4 INTS8 SVEP1 CUL3 YTHDF2 AC020765.2 BTBD1 F3 RMI1 RPL27A SNHG33 OTULIN-DT CARF
CUEDC2 SLCO4C1 ENSG00000272172 ENSG00000267642 ANKRD24 TTC16 RNF138 PTOV1-AS1 DST MCOLN1 ENSG00000226435 SPG11 BPNT1 MCCC1 NCBP3 PARN SNAP29 MATR3 ENSG00000255921 AOPEP GTF2I ZNF674 ERGIC2 PRMT5 SENP8
TNFAIP2 CASC9 CFAP52 GGT1 GLIPR1L1 KIAA1586 BACH2 LOC101927344 MYLIP CLNS1A KLHDC8B RAD1 FAAP24 SLC35E1 SNHG25 B4GALT4 PAF1 ENSG00000253290 TAS1R1 ZNF383 HIPK1 RHOT1 NF2 REXO4 LINC00667
SUGT1 PBX2 SMIM15 COG2 PPCDC LOC124906892 AL049648.1 RNA5SP465 RPS26 ITFG2-AS1 TCP1 SF3A3 STX17 SLC46A1 DEPTOR ZNF829 LOC105377543 CETN3-AS1 TASOR2 RPL36 LSM11 CTSB ENSG00000261832 FAAH PKD2L2
SNORD84 MYL6 TOMM5 ZNF770 ZNF891 DCAKD USP30 ATAT1 RPL13 ENSG00000271119 MYH9 ISLR2 NRSN2 AC007780.1 SPOCD1 IFTAP TMEM87A AP001062.2 UTP3 KBTBD6 FAM169BP GORAB ZNF224 CLEC16A CEP135
H2AC25 RTN4IP1 RPSAP22 ENSG00000273015 MXI1 ALOX12P2 C10orf95-AS1 SLC25A51 C10orf88B SBK1 ZC3H11A P2RX5 ELF1 LINC01635 ZNF684 SEC31A ZNF431 PKIA ENSG00000256377 EPHX1 ENSG00000237126 ME1 ZBTB6 LENG8-AS1 NDUFV1
CLPB AL161937.1 ENSG00000258957 SH3BGR LRIG3-DT SPPL2B ENSG00000260274 MRPL40 AL049780.2 RNF115 CLINT1 RNA5SP283 USF1 SEC23B GPR3 TAP2 EPHA2 NUDT13 RMP24 SNRPA1-DT BCL6B PRDM6-AS1 RNU7-27P WDR3 FKBP3
CD8A TIMM44 ENSG00000279886 CDC34 RABGAP1L CCS ATXN7L3B INTS9 DUSP6 ENSG00000283352 TSFM PITX1 RAPGEF6 CCDC97 HTR7P1 AC023034.2 STAT2 RSRP1 ENSG00000225506 ENSG00000230091 FHIP1A-DT ZNF780A PRKAA1 HIBCH PTP4A2
EDNRB HDGF NUDT9 AL133551.1 TARS3 PSORS1C1 ZNF426-DT GUSBP1 BCL9 BMS1 IQCF3 INKA2 CDC42EP1 SMC1A PTK7 ZKSCAN3 NVL PSMC2 C4orf46 CDON DELE1 NDUFAF1 TMEM30A-DT ENSG00000238132 TUBA1A
CDC6 ZKSCAN2 ZNF30 SRCIN1 PPP1R37 MIR548AW DMKN PEX12 ENSG00000279174 IZUMO4 CALM1 SPAG9 ENSG00000271741 ENSG00000237193 ABCA17P CENPP ABRAXAS2 TOB1 SZT2 Z93241.1 RBBP5 CPSF4 EAPP RBM17 ATOSA
CCAR1 SLC25A28 ZNF254 SMG9 KANSL2 CISD1 ARPP19 GPR158 EIF2S1 TBL2 MTCO3P12 SH3GLB1 CCDC106 HEXIM2 CCDC90B BORCS8 MRM1 TMEM138 ATP6V1G2 FRMD4A ECHDC1 OPTN FANCG LOC105372295 PRELID1
ODAD4 RNASE11 LINC02870 PITX3 SGF29 AC124067.1 TNR HOXB9 MASP1 TRUB2 LINC02722 TTC5 COX16 ERCC6L2 PNPLA7 ZNF292 TPK1 TENM3 ENSG00000224032 RTTN C19orf38 VDAC2 BAZ2A MLEC ENSG00000260735
SULT1C2 SLC25A23 MTMR9 MICB ZNF581 IQCH PCNT SNORD58A WDR26 CTNNA1 RNF24 PLEKHA8P1 ZNF133 H2BC15 PKM NRDE2 SLFN12 TRAF4 DCDC1 FZD2 ENSG00000272081 ATP5IF1 IPO4 GABARAPL1 XIST
CFDP1 MRPS11 SDK2 ABR CGGBP1 GPT2 AC095057.2 ACIN1 AL008628.1 TBC1D5 PUSL1 LIN37 WDFY1 TRIP12 SPRYD4 MED8 ENSG00000226747 CSPP1 GPR160 CTNNAL1 WDR36 NECAP1 CCNI ANO8 ZNF747-DT
STAG1-DT ENSG00000254363 PCSK5 ENSG00000261067 BBS4 MGRN1 B2M EIF3A ZNF568 BUD31 TMCC2 CTNNBL1 RTEL1-TNFRSF6B HEXIM1 STUM FANK1-AS1 ZDHHC17 MCEE ANKRD54 ENSG00000259059 XTBD1 EEF1D ENSG00000260608 KAZALD1 NDUFA9
ZFYVE9 RAMAC STAU2 MPZL3 VTRNA1-3 MAP4K1 PFDN4 NOL9 NFKBIL1 GRHL3 VSNL1 RAB37 CXXC1 CFAP410 DNM2 VWDE CREBL2 C22orf39 ANAPC2 MEGF8 RNU6-859P LOC101927572 RNY1 DRC2 HPS3
ALG10 PARP2 RGS16 NR2F1 ZCCHC2 ALDH1L1 PRRG2 ENSG00000267002 TCTN3 SLC6A6 ENSG00000206828 COPB2 ZNF555 WDR87 DHRS4-AS1 VARS2 NR2F1-AS1 IL6 FAM86FP CWF19L1 TWSG1 WWOX CLEC2D PRR4 ENC1
PSMC3 TMED4 NDUFA11 VIRMA-DT PLBD2 ZNF689 ENSG00000247199 AGK-DT HDAC2 AL139412.1 HSD11B1L STARD10 NEK2 BOLA1 GNG4 SLC30A6 C11orf71 CASTOR3P SNAP25-AS1 PSMB6 RBM4B NFKBID ACAD10 AC118553.1 ENSG00000262099
TTC21B TDP2 TMEM248 RPSAP62 ERBB2 C11orf68 TLX1NB SLC44A1 NDC1 SENP1 LYSET AL360181.4 ELMOD3 TMUB2 ABL1 HPSE SH2D4A CRTC2 TBC1D4 ELP4 GADD45B ZNF668 ENSG00000100101 KRABD3 CLASP2
ENSG00000259943 GTSE1 DBF4 PRR14 ENSG00000258704 ANO4 ACP1 H2BC11 KCNK1 SYNE2 CD2BP2 ATRN TSC1 LINC01144 AP001412.1 CDO1 GHET1 POLR2J GTF3C1 ZSCAN25 AC138393.3 USP35 MBD1 NSMCE4A NREP
ZNF354B SYNCRIP MC1R KLHDC3 LOC124903667 VPS4B PRKAG2 CLIC4 AC134349.1 AL031665.2 AC012409.1 MUTYH ZNF579 UBE2F TSKU-AS1 PCED1A RBFOX2 GSK3A MACIR C19orf53 SIRT4 UCHL1-DT LOC105373496 RAP2A ENSG00000251569

Factor: ZNF324 (zinc finger protein 324)
